Organism: Mus musculus
Source: DoRothEA
Confidence scale: A (highest, curated) to E (lowest, predicted from motifs or co-expression)

Confidence A, negative mode of regulation (2):
- Btrc (beta-transducin repeat containing protein)
- Dach1 (dachshund family transcription factor 1)

Confidence A, positive mode of regulation (26):
Pthlh, Bambi, Cdkn2b, Met, Smad7, Bglap2, Apoc3, Ihh, Cdkn1a, Ccn1, Bglap3, Bglap, Runx1t1, Zfp36, Ahr, Tgfb1, Por, Epo, Myc, Fstl3, Serpine1, Tnfrsf11b, Jun, Fshb, Nkx2-5,
Tnc

Transcription factor: Smad4 (SMAD family member 4)
